Eye_CT2_Ganglion cell
Homo sapiens, Harmonizome dataset HuBMAP ASCT+B Annotations

Link: http://purl.obolibrary.org/obo/CL_0000740
Set type: cell type
Association: gene-cell type associations from curated genetic association studies
Measurement: association by various assays and literature curation

Genes (9):
NEFL NEFM POU4F1 POU4F2 POU4F3 RBPMS SLC17A6 SNCG THY1
